Organism: Homo sapiens
Source: Harmonizome dataset NURSA Protein-Protein Interactions
Set type: interacting protein
Association: protein-protein associations by co-occurrence of proteins in complexes recovered using IP-MS
Measurement: protein complex by immuno-precipitation followed by mass spectrometry

Genes (6):
DOCK5, DDHD2, CIZ1, RRP12, CA9, BYSL

Gene set: ADAMTS10
ADAM metallopeptidase with thrombospondin type 1 motif, 10. This gene belongs to the ADAMTS (a disintegrin and metalloproteinase domain with thrombospondin type-1 motifs) family of zinc-dependent proteases. ADAMTS proteases are complex secreted enzymes containing a prometalloprotease domain of the reprolysin type attached to an ancillary domain with a highly conserved structure that includes at least one thrombospondin type 1 repeat. They have been demonstrated to have important roles in connective tissue organization, coagulation, inflammation, arthritis, angiogenesis and cell migration. The product of this gene plays a major role in growth and in skin, lens, and heart development. It is also a candidate gene for autosomal recessive Weill-Marchesani syndrome. [provided by RefSeq, Jul 2008] (NCBI Entrez Gene Database, 81794)
Link: http://www.ncbi.nlm.nih.gov/gene/81794
